short scala media
Mus musculus, Mouse Genome Informatics, Mammalian Phenotype annotations of single-gene genotypes

reduced length of the spirally arranged membranous tube suspended within the cochlea, lying between and separating the scala vestibuli and scala tympani

Identifier: MP:0008307
Synonyms: short cochlear duct
Parent terms: is a small scala media

Genes whose perturbation gives this phenotype (5):
- Nr2f1 (nuclear receptor subfamily 2, group F, member 1): Nr2f1<tm1Mjts>/Nr2f1<tm1Mjts> PMID:16914494
- Lmx1a (LIM homeobox transcription factor 1 alpha): Lmx1a<bsd>/Lmx1a<bsd> PMID:23226461; Lmx1a<mtl>/Lmx1a<mtl> PMID:23226461
- Sobp (sine oculis binding protein): Sobp<jc>/Sobp<jc> PMID:16962269
- Pax2 (paired box 2): Pax2<tm1Pgr>/Pax2<tm1Pgr> PMID:8951055
- Vangl2 (VANGL planar cell polarity 2): Vangl2<tm2.2Mdea>/Vangl2<tm2.2Mdea> PMID:23986237
